500 genes up-regulated by SARS-CoV-2 in human H1299 cells at 36h from GSE148729
Homo sapiens, Enrichr library COVID-19 Related Gene Sets 2021

Study: GSE148729
Set type: gene sets from coronavirus studies: infection signatures, host interactors and screen hits
Resource: https://maayanlab.cloud/covid19/

Genes (483):
AAGAB, AAMP, AAR2, AARSD1, AATF, ABCF3, ABCG2, ABT1, ACAA1, ACOT11, ACOX3, ACTR1A, ADNP2, ADORA2A, ADPGK, ADRM1, AFG3L2, AGTRAP, AIFM2, AIMP2, AJUBA, ALDH9A1, ANKHD1-EIF4EBP3, ANP32B, ANXA1,
APMAP, APRT, ARF3, ARFIP2, ARGLU1, ARHGAP11A, ARHGEF19, ARPC4-TTLL3, ASRGL1, ATF5, ATG101, B4GALT1, BAK1, BATF3, BCAP31, BIRC5, BORCS6, BRD9, BST1, BTN2A2, C1QBP, CADM1, CALD1, CALHM2, CCDC159,
CCDC181, CCDC43, CCDC85B, CCDC86, CD163L1, CD99L2, CDC20, CDC25A, CDCA2, CDCA5, CDK11B, CDKN2C, CDKN3, CDT1, CENPA, CENPH, CENPN, CENPP, CENPW, CEP68, CEP72, CFDP1, CHMP4B, CHN1, CHST12,
CHST14, CHSY3, CIAO1, CIAPIN1, CKMT1A, CKS1B, CLDN10, CLEC11A, CLPTM1L, CLVS2, CNBP, CNPPD1, CNPY2, COA4, COA6, COMMD3-BMI1, COX20, COX8A, COXFA4, CREB3, CRLS1, CSRP1, CTDP1, CTNNBL1, CYB5B,
CYCS, DCAF4, DCAF8, DCTPP1, DDX21, DDX39A, DDX47, DDX54, DHX30, DHX37, DKC1, DLGAP5, DNAAF19, DNAJC1, DNPEP, DOK1, DPEP3, DUS3L, EBNA1BP2, ECHDC1, ECHS1, ECSIT, EEF1B2, EEF1E1, EFHD2,
EIF2S2, EIF3A, EIF3B, EIF5, ELF1, EMG1, ENO1, EPAS1, ETS1, EZR, F12, FABP5, FAM50A, FAM89B, FANCE, FARS2, FARSB, FBL, FBXL5, FEN1, FIP1L1, FKBPL, FLII, FTSJ3, FUCA2,
FUS, FXR2, GAB3, GABARAP, GAGE12E, GAGE12F, GAGE12G, GAGE2A, GCAT, GCFC2, GFRA1, GGCT, GINS2, GINS4, GLUL, GM2A, GMFB, GNAZ, GNL1, GPAT2, GPATCH4, GPHRA, GPR176, GPRIN1, GPX2,
GSTO1, GTF2H2, GTF3A, GTPBP6, GUSB, HACL2, HAND2, HDDC3, HERC3, HES6, HLA-A, HLA-E, HMGB2, HMGN4, HMGN5, HNRNPA0, HNRNPAB, HNRNPD, HNRNPDL, HOXD8, HRK, HSP90AB1, HSPA9, HSPE1-MOB4, HTATIP2,
HYOU1, ILF2, ISY1-RAB43, ITGAE, ITGB5, KHSRP, KIAA1143, KIF1C, KIF2C, KIF4A, KIFC3, KLHDC8B, KRCC1, KRI1, LAMP1, LARP1B, LCMT2, LDHB, LRP4, LRPAP1, LTV1, MAD1L1, MAD2L1, MAGEA1, MAGEA2B,
MAGOH, MAP3K14, MCF2L2, MCM7, MCMBP, MED8, METTL23, MGME1, MIEF1, MIEN1, MKRN2, MOCS1, MRFAP1, MRM2, MRPL4, MRPL41, MRPS21, MRPS22, MRPS33, MRPS7, MSANTD3, MTHFD1L, MTX1, MYBL2, MYO1C,
NAA20, NACC1, NAGPA, NANS, NAT10, NBPF10, NCEH1, NDC80, NDUFA12, NDUFS2, NEFH, NFATC2, NGRN, NME1-NME2, NME2, NOAZFP, NOL6, NOP14, NOP16, NOP56, NPIPA8, NPM1, NRF1, NT5C, NT5C3A,
NUCLEOLIN, NUP93, ODC1, ORMDL2, OXR1, P3H2, PA2G4, PAF1, PARL, PCBD2, PCDHA12, PCDHAC1, PCK2, PDLIM1, PEA15, PEBP1, PEG3, PES1, PEX2, PFAS, PGD, PGM1, PGRMC1, PHB1, PHB2,
PHF14, PHGDH, PHRF1, PIH1D1, PINX1, PITPNB, PLAC8, PLEKHJ1, PLEKHO1, PODXL2, POLD4, POLDIP2, POLE3, POLR3K, POU5F1, PPIE, PPIF, PPIL1, PPM1G, PPP1R35, PRDX5, PRMT3, PRR5, PRTFDC1, PSMA6,
PSMC3, PSMC5, PSMD11, PSMD13, PSMD2, PSMD4, PSMD7, PSMD9, PSTK, PTDSS1, PTX3, PUF60, QSOX1, RAB9A, RABL6, RACGAP1, RANGAP1, RANGRF, RAPGEF3, RBM3, RBM42, RCC1L, RCN1, RERG, RHOJ,
RHOXF2, RNF103-CHMP3, RNF4, RPF1, RPL39L, RPP14, RPS26, RPS29, RPS3, RPS6KA1, RPS6KA4, RRM2, RRP8, RUVBL2, SAMM50, SAP30BP, SAR1A, SART1, SCPEP1, SERPINB7, SHMT1, SHMT2, SKA2, SLC10A3, SLC18B1,
SLC1A5, SLC25A3, SLC39A7, SLC3A2, SLC43A1, SLC52A2, SLC6A17, SLC6A6, SMG5, SMIM20, SMS, SMYD2, SMYD5, SNRNP70, SNRPB, SPAG5, SPDYE2, SPR, SRPRB, SSB, SSU72, STAT1, STK11, STX18, SULT1A3,
SYDE1, TACC3, TAF11, TAX1BP3, TBC1D1, TBC1D30, TBL2, TELO2, TFAM, TFIP11, TFRC, TGFB1I1, THOP1, TIMM17B, TIMM22, TIMM8A, TJP2, TK1, TMBIM1, TMCO4, TMEM117, TMEM140, TMEM14B, TMEM242, TNFAIP3,
TNFSF13B, TOMM22, TOMM40, TOP3A, TP53TG3C, TPD52L1, TPI1, TPX2, TRIM26, TRMT10C, TRMU, TSPAN17, TSPAN9, TSSC4, TTLL11, TTLL12, TTPA, TUBA1B, TUBA1C, TUBB, TUBB6, TUFM, TVP23C, TXNDC17, TXNDC9,
TXNRD3, UAP1, UHRF1, UMPS, UQCC2, URM1, UTP14A, UVRAG, UXT, VANGL1, VCP, VDR, VPS18, WDR46, WRAP53, XAGE1B, XK, XRCC3, XRCC6, YARS2, ZBTB10, ZCCHC3, ZDHHC18, ZMAT2, ZNF263,
ZNF410, ZNF468, ZNF582, ZNF695, ZNF773, ZNF787, ZNF800, ZNG1E
